Organism: Homo sapiens
Source: Probes & Drugs

Targets (4):
- MAPT (microtubule associated protein tau): biochemical pActivity 4.45
- FTL (ferritin light chain): biochemical pActivity 4.7
- TNFRSF1A (TNF receptor superfamily member 1A): biochemical pActivity 5.16
- ABCG2 (ATP binding cassette subfamily G member 2 (JR blood group)): cellular pActivity 5.68

Compound: metochalcone
